RNA polymerase II core complex assembly
Drosophila melanogaster, Gene Ontology annotations

The aggregation, arrangement and bonding together of a set of components to form the eukaryotic RNA polymerase II core complex.

Identifier: GO:1990114
Synonyms: DNA-directed RNA polymerase II, core complex assembly
Parent terms: is a protein-containing complex assembly
Aspect: biological process
Evidence codes: IBA biological aspect of ancestor

Genes annotated directly (1):
- Pfdn5 (Prefoldin 5): involved in, IBA
